Phenotype: early eggs laid
Species: Caenorhabditis elegans
Database: WormBase phenotype annotations
Description: Eggs are laid at an earlier stage of development when compared with control animals.
Identifier: WBPhenotype:0000546
Parent terms: is a hyperactive egg laying; is a precocious heterochronic variations

Genes whose perturbation gives this phenotype (9):
- eat-16 (RGS domain-containing protein;Regulator of G-protein signaling 7): (allele) WBPaper00035489
- egl-19 (Voltage-dependent L-type calcium channel subunit alpha): (allele) WBPaper00002305
- goa-1 (Guanine nucleotide-binding protein G(o) subunit alpha): (allele) WBPaper00004721
- ocrl-1 (Rho-GAP domain-containing protein): (allele) WBPaper00035489
- pam-1 (Puromycin-sensitive aminopeptidase): (RNAi) WBPaper00006165
- rsbp-1 (Abi_C domain-containing protein): (allele) WBPaper00035489
- unc-105 (Degenerin-like protein unc-105): (allele) WBPaper00002305
- unc-58 (Potassium channel domain-containing protein;Uncoordinated protein 58): (allele) WBPaper00002305
- unc-90: (allele) WBPaper00002305
